Organism: Homo sapiens
Source: PTMsigDB
Category: kinase substrate sites from in vitro kinase-to-phosphosite screens

Substrates and sites (223):
- ABCF1: S140; S109
- ADNP: S953; S955
- AIFM1: S112; S114
- AIP: S43
- AKAP12: S493
- AKT1S1: S73
- APEH (acylaminoacyl-peptide hydrolase): S185; S187
- ARL6IP4: S137
- ARMCX3: S61
- ASAP2: S701
- ASMTL: S181
- ATP6V1E1: S4
- BCLAF1: S383
- BRD4: S601
- BYSL: S98
- BZW2: S412; S414
- C1orf52: S158
- C1QBP: S87; S213
- CAD: S1069
- CALU: S277
- CAPZA1: S9
- CAPZA2 (capping actin protein of muscle Z-line subunit alpha 2): S9
- CBX5 (chromobox 5): S14
- CCDC25: S136
- CCDC43: T139
- CCNH: T315
- CCT3: S214
- CD320: S84
- CDCA7L: S71
- CDK11B: S277; S283
- CHD7: S1169
- CLIC4: S236
- CLNS1A: S102
- CLUH: S664
- CPS1: T1022
- CPSF2: S419; S420; S423
- CPSF6: S337
- CSE1L: S377; T255
- CSNK2A2: S333; S343
- CSRP1: S192
- CTNNA1: S641
- DCAF6: S657; T654
- DDX20: S654
- DENR: T86
- DHX16: S103; S106
- DIABLO: S177
- DIS3L2: S875
- DKC1: S485
- DNAJC2: S60; S63
- DNAJC21: S370
- DYNC1I2 (dynein cytoplasmic 1 intermediate chain 2): S51
- EAPP: S55; S56; S109; S111
- EEF1B2: S106
- EEF1D: S162
- EIF2S1: T279; T281
- EIF2S2: S105; T111
- EIF3B: S152; S154; S164
- EIF3J: S20
- EIF4EBP1: S112
- EIF5B (eukaryotic translation initiation factor 5B): S190; S135; S137
- ESF1: S313; T311
- FKBP10 (FKBP prolyl isomerase 10): S571
- FKBP15: S1154
- FKBP4: T436
- FXR2: S410; T411
- GATAD2B: S129
- GBF1: S1298; S1318
- GPN1: S338
- HDAC1: S421; S423
- HDAC2: S392; S394; S364
- HDGFL2: S397; S399; S369; S370
- HDLBP: S31
- HERC1: S1521
- HNRNPH1: S63
- HSP90AA1 (heat shock protein 90 alpha family class A member 1): S263; S231
- HSP90AB1 (heat shock protein 90 alpha family class B member 1): S226; S255
- HSP90B1: S306; S439
- HSPA4: S415
- HTATSF1: S597; S600; S561; S642
- HUWE1: S1907
- IWS1: S398; S400; S80; S420
- KDM1A: S131; S137
- KHDC4: S571; S572
- KIF21A: S1609
- KPNA3: S60
- KPNA4: S60
- KRI1: S171
- LARP1: S550; S554
- LARP7: S261
- LASP1: T63; T68
- LEO1: S66; S294; S296; S300
- LRPAP1: S247
- MCM2: S139
- MCM3: S711; T713
- MCM6: S758; S762
- MDC1: S453; S168; T455
- MFAP1: S116; S118; S132; S133; T267
- MIA3: S288
- MORC2 (MORC family CW-type zinc finger 2): S677
- MPHOSPH10: S167; S171
- MTHFD1: S318
- MYH9: S1943
- MYL12A: T134
- NACA: S166
- NAF1: S315
- NAP1L4: S12; S121; S125; T117
- NCAPD2: S1333
- NCAPG: S674
- NMD3: S468; T470
- NOC2L: S672; S673
- NOL8: S770; S775
- NOP56: S520
- NOP58: S502
- NUCKS1: S132; S144; S113
- NUP50: S52
- OTUB1: S16
- OXSR1: S339
- P4HA1 (prolyl 4-hydroxylase subunit alpha 1): S531
- P4HB: S88
- PA2G4: S2
- PACSIN3: S276
- PAPSS2: S180
- PDAP1: S57; S60
- PDCD4: S345
- PDCL: S296
- PDE3A: S408
- PDIA4: S468; S470
- PDZD8 (PDZ domain containing 8): S496
- PGRMC1: S181; S54; S57
- PGRMC2: T211
- PLA2G4A: S437
- PML: S565
- POLR2M: S364
- PPAN: S359
- PPM1G: T122
- PPP1R11: S77
- PPP1R2: S87; S121; S122
- PPP6R3: S537
- PRCC: S157; S159
- PRKAR2A: S78; S80
- PRPF40A: S906; S911
- PRRC2B: S388; S1136; S1139
- PRRC2C: S1246; S1248
- PSMA3: S243
- PTGES3: S113; S151
- PTPN12: S603
- PWP1: S50
- RANBP3: S40
- RBM17: S155
- RBM33: S205
- RBM39: S319
- RCC2: S50; S51
- RETREG2: S385
- RETREG3: S63; S65
- RFC1: S73
- RIC8A: S435; T440
- RIOK1: S21; S22
- RPL26: S9
- RPLP0: S242
- RPRD2: S337
- RPS18 (ribosomal protein S18): T60
- RRP15: S67
- RRP1B: S227
- RRP9: S53
- RTF1: S313
- SAE1: S12
- SEPTIN2: S218
- SEPTIN7: T227
- SETD2: S1417
- SF3A1: S359; S329
- SF3A3: T131
- SF3B2: S307; S309; T311
- SHTN1: S473
- SIRT1: T719
- SLC4A1AP: S466
- SLC7A6OS: S302; S308
- SMG5 (SMG5 nonsense mediated mRNA decay factor): S480
- SORT1: S688
- SPAG7: S114
- SPECC1 (sperm antigen with calponin homology and coiled-coil domains 1): S160
- SQSTM1: S328; S332
- SRPK1: S35
- SRRM1: S800
- SRRM2: S1657
- SRSF11: S434
- SSB: S366
- SSRP1: S444
- STRN3 (striatin 3): T293
- SUB1: S15; S17
- SUGP1: S485
- TBC1D4 (TBC1 domain family member 4): S485
- TCOF1: S85; S87; S88
- THOC5: S312; S314
- TMPO: S66; S67; T74
- TNPO1: S331
- TOP2A: S1106
- TOP2B: S1522; S1524
- TPMT (thiopurine S-methyltransferase): S14
- TRIM33: S1105; T1102
- TTC1: S90
- TYSND1: S171
- UBL7: S230
- USO1: S952
- USP10: S624
- USP9X (ubiquitin specific peptidase 9 X-linked): S1593; S1600
- VCP: S3
- VPS35: S759
- VPS50: S559
- WASHC2C: S103; S105; S278; S671
- WBP11: S353
- WDR12: T221
- WDR44: S403
- WDR55 (WD repeat domain 55): S14
- WDR75: S782
- XRN2: S423
- YBX1: S167; S174
- YWHAQ: S232
- YWHAZ: T232
- ZCCHC8: T104
- ZFYVE19: S179
- ZNF830: S351
- ZNRD2: S78
- ZRANB2: S120

Kinase: CSNK2A2.CK2A2 (casein kinase 2 alpha 2)
